# LYZ

Organism: Homo sapiens
Source: miEAA, miRTarBase mature

microRNAs (36):
- hsa-miR-1247-3p
- hsa-miR-26b-5p
- hsa-miR-3613-3p
- hsa-miR-3689d
- hsa-miR-371a-5p
- hsa-miR-371b-5p
- hsa-miR-372-5p
- hsa-miR-373-5p
- hsa-miR-377-5p
- hsa-miR-4252
- hsa-miR-4486
- hsa-miR-4537
- hsa-miR-455-3p
- hsa-miR-4649-5p
- hsa-miR-4668-5p
- hsa-miR-4793-3p
- hsa-miR-508-5p
- hsa-miR-5186
- hsa-miR-6086
- hsa-miR-6134
- hsa-miR-616-5p
- hsa-miR-6499-3p
- hsa-miR-6512-3p
- hsa-miR-6516-5p
- hsa-miR-661
- hsa-miR-6720-5p
- hsa-miR-6729-5p
- hsa-miR-6799-5p
- hsa-miR-6849-3p
- hsa-miR-6851-5p
- hsa-miR-6880-5p
- hsa-miR-766-3p
- hsa-miR-7703
- hsa-miR-7847-3p
- hsa-miR-873-3p
- hsa-miR-939-3p
